Organism: Arabidopsis thaliana
Source: Gene Ontology annotations
Aspect: cellular component
Evidence codes: IBA biological aspect of ancestor

Genes annotated directly: part of, IBA (7):
AT1G09575 AT1G57610 AT2G23790 AT4G32060 AT4G36820 AT5G42610 AT5G66650

GO term: uniplex complex
A calcium channel complex in the mitochondrial inner membrane capable of highly-selective calcium channel activity. Its components include the EF-hand-containing proteins mitochondrial calcium uptake 1 (MICU1) and MICU2, the pore-forming subunit mitochondrial calcium uniporter (MCU) and its paralog MCUb, and the MCU regulator EMRE.
Identifier: GO:1990246
Synonyms: mitochondrial uniporter complex; mitochondrial uniporter holocomplex
Parent terms: is a calcium channel complex; is a inner mitochondrial membrane protein complex
